Organism: Caenorhabditis elegans
Source: WormEnrichr library Anatomic Associations WormBase 2018
Set type: genes associated with an anatomical structure

Genes (338):
aakg-5, acn-1, aco-1, acs-20, acs-3, acs-4, adbp-1, add-1, aff-1, agmo-1, alg-1, alg-2, alh-9, amph-1, ant-1.2, apl-1, apr-1, arf-5, arx-2, bah-1, bar-1, bath-42, baz-2, bed-3, bet-1,
bgnt-1.8, bli-1, blmp-1, bro-1, bub-1, bus-12, bus-18, bus-2, bus-4, bus-8, C06G1.1, C14C6.3, cacn-1, cam-1, catp-6, ccdc-55, cdc-25.2, cdc-6, cdh-10, cdh-3, ceh-1, ceh-10, ceh-13, ceh-16, ceh-20,
ceh-93, cest-24, che-14, chup-1, cki-1, cki-2, clc-2, clh-1, clp-7, cnb-1, cnc-4, cogc-3, col-19, col-38, col-49, col-7, col-71, crh-2, ctbp-1, cul-2, cut-1, cut-5, cwn-1, cwn-2, cye-1,
dac-1, daf-14, daf-16, daf-19, daf-3, daf-36, daf-41, dao-4, ddr-2, ddx-23, dhhc-4, dnc-2, doxa-1, dpy-19, dpy-22, dpy-7, dre-1, drl-1, efn-4, egl-18, ehbp-1, elp-1, elt-1, elt-6, eps-8,
ets-4, exoc-7, F53A10.2, fasn-1, fhod-1, frk-1, fzr-1, gap-2, ger-1, gfat-1, gid-8, glo-2, gly-1, gly-16, gly-18, gly-3, gos-28, gpb-1, grd-10, grd-13, grd-16, grd-3, grd-5, grd-7, grl-10,
grl-27, H16D19.3, hasp-1, hbl-1, hch-1, hda-4, hex-4, hmg-20, hpk-1, hsp-4, igcm-1, igcm-3, K06H6.1, K10C3.4, kcnl-2, kin-19, kin-20, lbp-5, lep-2, let-19, let-413, let-502, let-607, let-7, lgg-1,
lin-13, lin-17, lin-22, lin-25, lin-29, lin-39, lin-4, lin-41, lin-42, lin-46, lipl-4, lis-1, lit-1, lnkn-1, lon-3, lpr-1, lpr-5, lron-9, ltd-1, mab-10, mab-20, mcm-4, mec-5, mfb-1, mig-14,
mig-22, mir-228, mir-237, mir-247, mir-249, mir-34, mir-42, mir-43, mir-44, mir-48, mir-52, mir-53, mir-54, mir-55, mir-56, mir-61, mir-84, mlt-7, mom-2, mrp-1, mtm-9, mup-4, myrf-1, nas-3, nas-36,
nas-37, nas-7, nck-1, ncr-1, ncx-9, ngat-1, nhr-113, nhr-127, nhr-148, nhr-150, nhr-165, nhr-168, nhr-25, nhr-260, nhr-37, nhr-41, nhr-60, nhr-66, nhr-71, nhr-72, nhr-73, nhr-74, nhr-75, nhr-76, nhr-77,
nhr-81, nhr-82, nhr-89, nhr-91, nhx-8, nmy-2, nstp-4, nud-2, osm-11, pah-1, pak-1, pan-1, paqr-2, pat-12, pax-1, pax-3, pdi-3, peb-1, pig-1, plx-1, pmr-1, pmt-1, pop-1, ppk-1, pps-1,
pry-1, psa-3, pst-1, ptps-1, ptrn-1, R09B5.11, rab-10, rab-6.2, rbm-26, rcan-1, rcat-1, ref-1, rep-1, rhgf-2, rig-4, rme-8, rnf-121, rnt-1, rol-3, rpa-2, rpn-13, rsd-3, sax-1, scc-1, sea-2,
sel-2, sel-7, set-1, sgcb-1, sma-9, smo-1, smp-1, snf-12, snr-5, somi-1, sop-3, sox-2, spsb-1, sptf-1, sptf-3, sqv-4, sqv-7, srap-1, srf-3, srj-45, srp-2, sta-2, sulp-5, syx-4, syx-6,
T07D10.3, T14B1.1, T27A10.6, tat-3, tax-6, tba-8, tbc-3, tcl-2, teg-1, ten-1, tiar-1, tlp-1, trak-1, trd-1, trxr-1, tsp-15, ttm-1, ttr-3, ufm-1, unc-129, unc-130, unc-44, unc-62, unc-94, vab-1,
vab-15, vab-23, vps-52, wdr-5.1, wrm-1, wrt-5, wts-1, yap-1, zfp-1, zfp-2, zig-10, zipt-9, ztf-6

Set: seam cell(WBbt:0005753)
